# estrogen receptor-negative breast cancer

Organism: Mus musculus
Source: Alliance of Genome Resources disease annotations
Evidence codes: IEA electronic annotation

A hormone receptor-negative breast cancer that is characterized by the absence of estrogen receptors.

Associated genes (1):
- Cyb5r3 (cytochrome b5 reductase 3): marker via orthology, IEA based on CYB5R3 (Hsa)

Identifier: DOID:0060076
Parent terms: is a hormone receptor-negative breast cancer
